Organism: Gallus gallus
Source: Gene Ontology annotations
Aspect: molecular function
Evidence codes: IBA biological aspect of ancestor; IEA electronic annotation

Genes annotated directly (1):
- IL4I1 (interleukin 4 induced 1): enables, IEA; IBA

GO term: L-amino-acid oxidase activity
Catalysis of the reaction: an L-alpha-amino acid + H2O + O2 = a 2-oxocarboxylate + H2O2 + NH4+.
Identifier: GO:0001716
Parent terms: is a primary methylamine oxidase activity
